Organism: Homo sapiens
Source: miEAA, NPInter precursor

microRNAs (1):
hsa-mir-30c-1

microRNA set: AIFM1
